# pla2g4d

Organism: Homo sapiens
Source: Harmonizome dataset GeneRIF Biological Term Annotations
Set type: biological term
Association: gene-biological term associations from literature-supported statements describing functions of genes
Measurement: association by literature curation

phospholipase A2, group IVD (cytosolic). The phospholipase A2 enzyme family, including PLA2G4D, catalyze the hydrolysis of glycerophospholipids at the sn-2 position and then liberate free fatty acids and lysophospholipids (Chiba et al., 2004 [PubMed 14709560]).[supplied by OMIM, Jun 2009] (NCBI Entrez Gene Database, 283748)

Genes (8):
- AMOTL1 (angiomotin like 1)
- CBFA2T3 (CBFA2/RUNX1 partner transcriptional co-repressor 3)
- CREBBP (CREB binding lysine acetyltransferase)
- FAT4 (FAT atypical cadherin 4)
- FBXO11 (F-box protein 11)
- PLA2G4D (phospholipase A2 group IVD)
- TRRAP (transformation/transcription domain associated protein)
- USH2A (usherin)
